GOBP_GERM_LINE_STEM_CELL_POPULATION_MAINTENANCE
Mus musculus, MSigDB 2026.2.Mm, GO biological process

germ-line stem cell population maintenance

Exact source: GO:0030718

Members (8):
Crebbp, Jmjd1c, Nanos2, Piwil2, Pou5f1, Prdm14, Tfap2c, Zic3
